# Jaw Neoplasms

Organism: Homo sapiens
Source: Rat Genome Database disease ontology annotations
Evidence codes: ISO sequence orthology

Cancers or tumors of the MAXILLA or MANDIBLE unspecified. For neoplasms of the maxilla, MAXILLARY NEOPLASMS is available and of the mandible, MANDIBULAR NEOPLASMS is available.

Genes annotated directly (1):
- APC (APC regulator of Wnt signaling pathway): ISO PMID:17360473

Further genes annotated to more specific terms (6):
- BRAF (B-Raf proto-oncogene, serine/threonine kinase)
- CDC73 (cell division cycle 73)
- CTNNB1 (catenin beta 1)
- DEFB1 (defensin beta 1)
- DEFB4A (defensin beta 4A)
- SMO (smoothened, frizzled class receptor)

Identifier: DOID:9004594
Synonyms: jaw neoplasm; neoplasm of jaw
Parent terms: is a Skull Neoplasms; is a Jaw Diseases
Child terms with annotated genes: jaw cancer (1); Maxillary Neoplasms (1); Mandibular Neoplasms (4)
